Organism: Homo sapiens
Source: Harmonizome dataset GO Biological Process Annotations 2015
Set type: biological process

Genes (22):
EDN1 EYA1 FGFR1 GAS1 GSC HOXA2 INSIG1 INSIG2 MSX1 NAGLU NKX3-2 NOG OSR1 OSR2 PRKRA PRRX1 PRRX2 RPL38 SIX1 SIX2 TBX1 TSHZ1

Set: middle ear morphogenesis
The process in which the anatomical structures of the middle ear are generated and organized. The middle ear is the air-filled cavity within the skull of vertebrates that lies between the outer ear and the inner ear. It is linked to the pharynx (and therefore to outside air) via the Eustachian tube and in mammals contains the three ear ossicles, which transmit auditory vibrations from the outer ear (via the tympanum) to the inner ear (via the oval window). (Gene Ontology, GO_0042474)
Link: http://amigo.geneontology.org/amigo/term/GO:0042474
